androgen binding (GO:0005497)
Mus musculus, miEAA, GO Annotations indirect mature

microRNAs (3):
mmu-miR-503-5p mmu-miR-15a-5p mmu-miR-297a-5p
